U-2-OS
Homo sapiens, Harmonizome dataset Sanger Dependency Map Cancer Cell Line Proteomics

cell line derived from Osteosarcoma Tumour (Cell Model Passports, SIDM01191)

Link: https://cellmodelpassports.sanger.ac.uk/passports/SIDM01191
Set type: cell line
Association: gene-cell line associations by differential expression of genes across cell lines
Measurement: protein expression by mass spectrometry

Higher abundance (99):
VTI1B, RPP14, IMP3, OR7E7P, SFPQ, RNA5SP422, CADM4, CMYA5, UTP18, SON, PPP4C, MPDZ, GTPBP8, CADM3, SETD1A, PALS2, ARID1B, MPI, TBCD, COX7A2L, SCAP, ARVCF, NDUFB6, MRPS16, COX20,
STAG1, PCNT, TMX1, RSL1D1, MRPL9, SLN, ITGAL, ZNF638, NTM, CIP2A, IGSF1, IREB2, ANAPC7, CHMP7, PPP1R2, HNRNPH3, LSG1, MEAF6, TTYH3, NAA25, STXBP5, SLTM, YEATS4, TNPO2, STEAP3,
DAG1, MORF4L1, RAB3GAP1, DCAF13, CMSS1, HNRNPDL, RABGAP1, MYO7A, NR1I3, RBM14, DDX18, MRI1, ARL15, MTHFD2, LOC100129924, BEX4, HSDL1, RFFL, ERAL1, CRACR2B, MTHFD1L, ADK, ATAD2, USP42, OCIAD2,
DDX47, ING5, YES1, TMEM98, ATP5IF1, AGPS, DAGLB, ARIH1, PARD3, GPC1, DHRS2, RPS19BP1, DERL1, FDXR, MAN2C1, LRRC4B, LAMTOR4, CFAP20, BMS1, GSTZ1, PRR11, DNTTIP1, THOP1, NOTCH1

Lower abundance (98):
- PGM2 (phosphoglucomutase 2)
- AVL9 (AVL9 cell migration associated)
- POU6F2 (POU class 6 homeobox 2)
- CCDC85C (coiled-coil domain containing 85C)
- INIP (INTS3 and NABP interacting protein)
- TPD52L2 (TPD52 like 2)
- SUZ12 (SUZ12 polycomb repressive complex 2 subunit)
- TXN (thioredoxin)
- PPP1R12C (protein phosphatase 1 regulatory subunit 12C)
- LTV1 (LTV1 ribosome biogenesis factor)
- C18orf63 (chromosome 18 open reading frame 63)
- VPS16 (VPS16 core subunit of CORVET and HOPS complexes)
- XPOT (exportin for tRNA)
- ACAD10 (acyl-CoA dehydrogenase family member 10)
- TRAPPC8 (trafficking protein particle complex subunit 8)
- APPL1 (adaptor protein, phosphotyrosine interacting with PH domain and leucine zipper 1)
- ZGPAT (zinc finger CCCH-type and G-patch domain containing)
- CDC42BPB (CDC42 binding protein kinase beta)
- CMPK1 (cytidine/uridine monophosphate kinase 1)
- ZBTB42 (zinc finger and BTB domain containing 42)
- CISD3 (CDGSH iron sulfur domain 3)
- LOC101928572 (uncharacterized LOC101928572)
- DCPS (decapping enzyme, scavenger)
- PPP6R3 (protein phosphatase 6 regulatory subunit 3)
- TPRKB (TP53RK binding protein)
- C1orf122 (chromosome 1 open reading frame 122)
- BRMS1 (BRMS1 transcriptional repressor and anoikis regulator)
- SARDH (sarcosine dehydrogenase)
- OR4A7P (olfactory receptor family 4 subfamily A member 7 pseudogene)
- COASY (Coenzyme A synthase)
- VPS36 (vacuolar protein sorting 36 homolog)
- ABRACL (ABRA C-terminal like)
- PI4K2B (phosphatidylinositol 4-kinase type 2 beta)
- DDX46 (DEAD-box helicase 46)
- KRT85 (keratin 85)
- SPINT1 (serine peptidase inhibitor, Kunitz type 1)
- DDI2 (DDI proteasomal shuttling factor 2)
- PROSER2 (proline and serine rich 2)
- CIZ1 (CDKN1A interacting zinc finger protein 1)
- ARFIP1 (ARF interacting protein 1)
- APOC3 (apolipoprotein C3)
- HBS1L (HBS1 like translational GTPase)
- HMGN1 (high mobility group nucleosome binding domain 1)
- APC2 (APC regulator of Wnt signaling pathway 2)
- RBM33 (RNA binding motif protein 33)
- SETMAR (SET and mariner transposase domain methyltransferase)
- LOC105369582
- AKAP9 (A-kinase anchoring protein 9)
- ACAT2 (acetyl-CoA acetyltransferase 2)
- YJU2 (YJU2 splicing factor homolog)
- FNTA (farnesyltransferase, CAAX box, subunit alpha)
- KDM3B (lysine demethylase 3B)
- PPA2 (inorganic pyrophosphatase 2)
- ERO1B (endoplasmic reticulum oxidoreductase 1 beta)
- SH3GLB2 (SH3 domain containing GRB2 like, endophilin B2)
- MARK2 (microtubule affinity regulating kinase 2)
- RABL6 (RAB, member RAS oncogene family like 6)
- PUS7 (pseudouridine synthase 7)
- TRMT1 (tRNA methyltransferase 1)
- MTPN (myotrophin)
- FKBP1A (FKBP prolyl isomerase 1A)
- ATP11C (ATPase phospholipid transporting 11C (ATP11C blood group))
- GEMIN2 (gem nuclear organelle associated protein 2)
- SNX24 (sorting nexin 24)
- HDDC2 (HD domain containing 2)
- OSTF1 (osteoclast stimulating factor 1)
- UBE2C (ubiquitin conjugating enzyme E2 C)
- DSTN (destrin, actin depolymerizing factor)
- GPATCH8 (G-patch domain containing 8)
- UBLCP1 (ubiquitin like domain containing CTD phosphatase 1)
- SUPT4H1 (SPT4 homolog, DSIF elongation factor subunit)
- PGLS (6-phosphogluconolactonase)
- THOC3 (THO complex subunit 3)
- SUGT1 (SGT1 assembly cochaperone of MIS12 kinetochore complex)
- WASL (WASP like actin nucleation promoting factor)
- CPNE1 (copine 1)
- CGNL1 (cingulin like 1)
- LOC105375484 (uncharacterized LOC105375484)
- SEZ6L2 (seizure related 6 homolog like 2)
- HOOK3 (hook microtubule tethering protein 3)
- RBBP7 (RB binding protein 7, chromatin remodeling factor)
- PREP (prolyl endopeptidase)
- BRCC3 (BRCA1/BRCA2-containing complex subunit 3)
- MBD3 (methyl-CpG binding domain protein 3)
- DOCK5 (dedicator of cytokinesis 5)
- MTMR14 (myotubularin related protein 14)
- LRRFIP2 (LRR binding FLII interacting protein 2)
- VPS29 (VPS29 retromer complex component)
- PSME4 (proteasome activator subunit 4)
- GEMIN8 (gem nuclear organelle associated protein 8)
- SDE2 (spliceosome associated SDE2)
- CHMP4A (charged multivesicular body protein 4A)
- RPTOR (regulatory associated protein of MTOR complex 1)
- MED4 (mediator complex subunit 4)
- ANTXR2 (ANTXR cell adhesion molecule 2)
- PGM3 (phosphoglucomutase 3)
- UBE2M (ubiquitin conjugating enzyme E2 M)
- TMLHE (trimethyllysine hydroxylase, epsilon)
